Organism: Homo sapiens
Source: DSigDB
Evidence: text mining of abstracts

Genes named with it (11):
- RNY4 (RNA, Ro60-associated Y4): PMID 21189225, 20424341, 20585346, 24316398, 23275931, 19563862
- LEP (leptin): PMID 20558867, 23275931, 22899902, 20464707, 22173445, 22698919
- GCGR (glucagon receptor): PMID 22421924, 24749050, 22621866, 23122871, 23122871, 20735990
- PYY (peptide YY): PMID 23886387, 21144331, 22946431, 21130506, 24381724, 20503484
- GLP1R (glucagon like peptide 1 receptor): PMID 19663977, 19663977, 20357366, 24064397, 20147608, 24052894
- PNPLA3 (patatin like domain 3, 1-acylglycerol-3-phosphate O-acyltransferase): PMID 20735990, 20531351, 22173445, 22698919, 24173881
- GCG (glucagon): PMID 23479653, 24412928, 21144331, 20872318, 22890005, 20357366
- DPP4 (dipeptidyl peptidase 4): PMID 23023197, 23518155, 24094437, 20735990, 20531351, 21294225
- GIP (gastric inhibitory polypeptide): PMID 23886387, 24064397, 21094744, 21124210, 22027328, 19897637
- CCK (cholecystokinin): PMID 22862927, 21144331, 24064397, 21189225, 20585346, 20558867
- INS (insulin): PMID 22946431, 22890005, 22930710, 21616920, 22933116, 22621866

Compound: Oxyntomodulin
